Compounds and their targets, Probes & Drugs
Organism: Homo sapiens

PF-06284674: PKM (biochemical pActivity 6.8; cellular pActivity 7.16)
PKM2 activator 2: PKM (biochemical pActivity 6.99); PKLR (biochemical pActivity 6.22)
ML202: PKM (biochemical pActivity 7.04; cellular pActivity 7.16)
PD128505: PKM (biochemical pActivity 7.05)
TP-1454: PKM (biochemical pActivity 7.3)
beta-D-fructofuranose 1,6-bisphosphate: PKM (biochemical pActivity 7.64)
MICHELIOLIDE: PKM (biochemical pActivity 8.22); TXNRD1 (inhibitor; biochemical pActivity 5.21); NLRP3 (cellular pActivity 5.23)
PKM2-IN-6: PKM (biochemical pActivity 8.34)
CIAC001: PKM (cellular pActivity 5.66)
PKM2-IN-1: PKM (inhibitor; biochemical pActivity 5.53); PKLR (biochemical pActivity 5.09)
RO0317432-000: PKM (inhibitor; biochemical pActivity 5.73); PRKCG (biochemical pActivity 5.16); PRKCB (biochemical pActivity 5.16)
GSK1398474A: PKM (inhibitor; biochemical pActivity 5.94); CSNK1G1 (inhibitor; biochemical pActivity 5.72)
compound 24 [PMID: 36723914]: PKM (inhibitor; biochemical pActivity 6.91)
compound 1 [PMID: 31465224]: PKM (inhibitor; covalent; biochemical pActivity 6.6)
TT-232: PKM (modulator)
PKMYT1-IN-1: PKMYT1 (biochemical pActivity 8.06)
(S)-RP-6306: PKMYT1 (inhibitor; biochemical pActivity 8.7)
NVS-PAK1-1: PKN1 (biochemical pActivity 8.3); PAK2 (biochemical pActivity 6.4)
PKN1/2-IN-1: PKN2 (biochemical pActivity 7.95; cellular pActivity 5.82); PKN1 (biochemical pActivity 6.82); CDC7 (biochemical pActivity 7.17)
PD243812: PKN2 (biochemical pActivity 8.2); CDK8 (biochemical pActivity 6.2); MAPK14 (biochemical pActivity 6.6)
SB-735216: PKN2 (inhibitor; biochemical pActivity 5.62); PIK3CD (inhibitor; biochemical pActivity 6.76)
AX20017: PKNG (biochemical pActivity 6.05); FLT3 (biochemical pActivity 5.89)
TAM16: PKS13 (inhibitor; biochemical pActivity 6.6; cellular pActivity 6.72); KCNH2 (biochemical pActivity 5.16; cellular pActivity 5.61)
MALONYL COENZYME A LITHIUM SALT: PKSE (substrate; covalent); FABD (substrate; covalent)
LUFFARIELLOLIDE: PLA2 (biochemical pActivity 6.64)
PD191864: PLA2G10 (biochemical pActivity 6.55); PLA2G2A (biochemical pActivity 7.92); SLCO1B1 (cellular pActivity 5.7)
ROC-0929: PLA2G10 (biochemical pActivity 7.1)
PD192263: PLA2G10 (biochemical pActivity 7.38); PLA2G5 (biochemical pActivity 5.26); PLA2G2A (biochemical pActivity 5.81)
[6,3''']biflavone: PLA2G10 (cellular pActivity 4.56); PLA2G2A (cellular pActivity 4.7); PLA2G4A (cellular pActivity 4.78)
PD193143: PLA2G15 (inhibitor; covalent)
MANOALIDE: PLA2G1B (biochemical pActivity 4.89)
Atg4B-IN-2: PLA2G1B (biochemical pActivity 5.46); ATG4B (cellular pActivity 5.24)
PETROSASPONGIOLIDE M: PLA2G1B (biochemical pActivity 5.8)
BOLINAQUINONE: PLA2G1B (biochemical pActivity 6.4); PLA2G2A (biochemical pActivity 6.7)
ERYCRYSTAGALLIN: PLA2G1B (cellular pActivity 5.52)
Lpc-Ether: PLA2G1B (inhibitor)
CLOBETASOL: PLA2G1B (inhibitor)
Hexane-1,6-Diol: PLA2G1B (inhibitor); NR3C1 (inhibitor)
compound 28xvii [PMID: 8809154]: PLA2G1B (inhibitor; biochemical pActivity 8.89)
PD007915: PLA2G2A (biochemical pActivity 4.57); PLA2G1B (biochemical pActivity 7.22)
